Organism: Xenopus laevis
Source: Alliance of Genome Resources disease annotations
Evidence codes: IEA electronic annotation

Associated genes (2):
- col5a2.L (collagen, type V, alpha 2 L homeolog): implicated via orthology, IEA based on COL5A2 (Hsa)
- col5a2.S (collagen, type V, alpha 2 S homeolog): implicated via orthology, IEA based on COL5A2 (Hsa)

Disease: Ehlers-Danlos syndrome classic type 2
An Ehlers-Danlos syndrome that has material basis in heterozygous mutation in the collagen alpha-2(V) gene on chromosome 2q31 and that is characterized by the absence of widened atrophic scars.
Identifier: DOID:0080726
Synonyms: COL5A2-related condition; COL5A2-RELATED DISORDERS; EDS2; EDSCL2; EDS II; Ehlers-Danlos syndrome, mild classic type
Parent terms: is a autosomal dominant disease; is a Ehlers-Danlos syndrome
